Organism: Caenorhabditis elegans
Source: WormBase phenotype annotations

Genes whose perturbation gives this phenotype (67):
- apc-1 (Anaphase-promoting complex subunit 1): (allele) WBPaper00028588; (RNAi) WBPaper00025054
- apc-11 (Anaphase-promoting complex subunit 11): (RNAi) WBPaper00025054
- apc-2 (Anaphase-promoting complex subunit 2): (RNAi) WBPaper00025054
- C02F5.12 (Putative zinc finger protein C02F5.12): (RNAi) WBPaper00025054
- ccd-5 (C2 domain-containing protein): (RNAi) WBPaper00025054
- cdc-25.1 (M-phase inducer phosphatase cdc-25.1): (RNAi) WBPaper00025054
- cdc-26 (Anaphase-promoting complex subunit CDC26): (RNAi) WBPaper00025054
- cdk-1 (Cyclin-dependent kinase 1): (RNAi) WBPaper00025054; (RNAi) WBPaper00025163
- com-1 (DNA endonuclease activator Ctp1 C-terminal domain-containing protein): (allele) WBPaper00042018
- csn-4 (COP9 signalosome complex subunit 4): (RNAi) WBPaper00025054
- csn-6 (COP9 signalosome complex subunit 6): (RNAi) WBPaper00025054
- ddl-1 (WASH complex subunit homolog 3): (RNAi) WBPaper00025054
- emb-27 (Cell division cycle protein 16 homolog): (RNAi) WBPaper00025054
- emb-30 (Abnormal embryogenesis protein 30): (RNAi) WBPaper00025054
- erh-2 (Enhancer of rudimentary homolog 2): (RNAi) WBPaper00025054
- F59E12.17 (Anaphase-promoting complex subunit 13): (RNAi) WBPaper00025054
- fzy-1 (WD repeat-containing protein fzy-1): (RNAi) WBPaper00025054
- gld-1 (Female germline-specific tumor suppressor gld-1): (RNAi) WBPaper00025054
- gld-2 (Poly(A) RNA polymerase gld-2;polynucleotide adenylyltransferase): (RNAi) WBPaper00025054
- imb-2 (Importin N-terminal domain-containing protein): (RNAi) WBPaper00025054
- klp-15 (Kinesin motor domain-containing protein): (RNAi) WBPaper00025054
- klp-16 (Kinesin motor domain-containing protein): (RNAi) WBPaper00025054
- klp-18 (Kinesin motor domain-containing protein): (RNAi) WBPaper00025054
- lsm-5 (U6 snRNA-associated Sm-like protein LSm5): (RNAi) WBPaper00025054
- mat-1 (Cell division cycle protein 27 homolog): (RNAi) WBPaper00025054
- mei-1 (Meiotic spindle formation protein mei-1): (RNAi) WBPaper00025054
- mei-2 (Meiotic spindle formation protein 2): (RNAi) WBPaper00025054
- mesp-1 (MEiotic SPindle): (RNAi) WBPaper00025054
- pas-1 (Proteasome subunit alpha type-6): (RNAi) WBPaper00025054
- pas-2 (Proteasome subunit alpha type-2): (RNAi) WBPaper00025054
- pas-3 (Proteasome subunit alpha type-4): (RNAi) WBPaper00025054
- pas-4 (Proteasome subunit alpha type-7): (RNAi) WBPaper00025054
- pas-5 (Proteasome subunit alpha type-5): (RNAi) WBPaper00025054
- pas-6 (Proteasome subunit alpha type-1): (RNAi) WBPaper00025054
- pas-7 (Proteasome subunit alpha type-3): (RNAi) WBPaper00025054
- pbs-1 (Proteasome subunit beta): (RNAi) WBPaper00025054
- pbs-2 (Proteasome subunit beta): (RNAi) WBPaper00025054
- pbs-3 (Proteasome subunit beta type-3): (RNAi) WBPaper00025054
- pbs-4 (Proteasome subunit beta type-2): (RNAi) WBPaper00025054
- pbs-5 (Proteasome subunit pbs-5): (RNAi) WBPaper00025054
- pbs-6 (Proteasome subunit beta type-1): (RNAi) WBPaper00025054
- pbs-7 (Proteasome subunit beta): (RNAi) WBPaper00025054
- R12E2.17 (ncRNA): (RNAi) WBPaper00025054
- rpn-1 (26S proteasome non-ATPase regulatory subunit 2): (RNAi) WBPaper00025054
- rpn-11 (26S proteasome non-ATPase regulatory subunit 14): (RNAi) WBPaper00025054
- rpn-2 (26S proteasome non-ATPase regulatory subunit 1): (RNAi) WBPaper00025054
- rpn-3 (26S proteasome non-ATPase regulatory subunit 3): (RNAi) WBPaper00025054
- rpn-5 (PCI domain-containing protein): (RNAi) WBPaper00025054
- rpn-6.1 (putative 26S proteasome regulatory subunit rpn-6.1): (RNAi) WBPaper00025054
- rpn-7 (26S proteasome non-ATPase regulatory subunit 6): (RNAi) WBPaper00025054
- rpn-8 (26S proteasome non-ATPase regulatory subunit 7): (RNAi) WBPaper00025054
- rpt-1 (26S proteasome regulatory subunit 7): (RNAi) WBPaper00025054
- rpt-2 (putative 26S proteasome regulatory subunit 4): (RNAi) WBPaper00025054
- rpt-3 (putative 26S proteasome regulatory subunit 6B): (RNAi) WBPaper00025054
- rpt-4 (putative 26S proteasome regulatory subunit 10B): (RNAi) WBPaper00025054
- rpt-5 (26S protease regulatory subunit 6A): (RNAi) WBPaper00025054
- sam-4 (BLOC-1-related complex subunit 5): (RNAi) WBPaper00025054
- sdha-1 (Succinate dehydrogenase): (RNAi) WBPaper00025054
- uba-1 (E1 ubiquitin-activating enzyme): (RNAi) WBPaper00025054
- ubq-1 (Ubiquitin-related): (RNAi) WBPaper00025054
- ubq-2 (Ubiquitin): (RNAi) WBPaper00025054
- ulp-2 (Ubiquitin-like protease 2;Ubiquitin-like protease family profile domain-containing protein): (RNAi) WBPaper00025054
- vbh-1 (RNA helicase): (RNAi) WBPaper00025054
- W10C6.3: (allele) WBPaper00028588
- Y57A10A.24 (EB domain-containing protein): (RNAi) WBPaper00025054
- Y57E12AL.6 (uncharacterized protein): (RNAi) WBPaper00025054
- Y6B3B.15 (ncRNA): (RNAi) WBPaper00025054

Phenotype: passage through meiosis defective early emb
Male and female PNs not visible; embryo often fills egg shell completely.
Identifier: WBPhenotype:0000776
Parent terms: is a meiosis defective early emb
